Organism: Drosophila melanogaster
Source: Alliance of Genome Resources disease annotations
Evidence codes: IEA electronic annotation

Associated genes (1):
- WDR79 (WD repeat domain 79): marker via orthology, IEA based on WRAP53 (Hsa)

Disease: glottis squamous cell carcinoma
A squamous cell carcinoma that is located in the glottis.
Identifier: DOID:7031
Synonyms: epidermoid carcinoma of the glottis; squamous cell carcinoma of glottis
Parent terms: is a glottis carcinoma; is a Aerodigestive Tract Squamous Cell Carcinoma
